Regulator (lncRNA or gene): ECRG4 (ECRG4 augurin precursor)
Species: Homo sapiens
Database: LncTarD

Negatively regulated targets (3):
- MMP13 (matrix metallopeptidase 13): Oral squamous cell carcinoma, cell proliferation(+);cell migration(+);cell growth(+);cell metastasis(+); PMID 31152845
- BCYRN1 (brain cytoplasmic RNA 1): Oral squamous cell carcinoma, cell proliferation(+);cell migration(+);cell growth(+);cell metastasis(+); PMID 31152845
- MMP9 (matrix metallopeptidase 9): Oral squamous cell carcinoma, cell proliferation(+);cell migration(+);cell growth(+);cell metastasis(+); PMID 31152845
